Sarcoplasmic/endoplasmic reticulum calcium ATPase (ATP2A)
Therapeutic Target Database, successful target

Synonyms: SERCA pump; SERCA; Calcium-transporting ATPase; Calcium pump; Ca2+-ATPase; Ca(2+)-ATPase; ATP4
Class: Acid anhydrides hydrolase

Drugs by highest clinical status
Approved: OZ277 (inhibitor); Artesunate (inhibitor); Pyronaridine (inhibitor); Dihydroartemisinin (inhibitor); Piperaquine (inhibitor); Artemisinin SP (inhibitor); Artemisinin (inhibitor)
Phase 3: Vanadate (inhibitor)
Preclinical: THAPSIGARGIN (inhibitor)
Investigative: Cyclopiazonic acid (inhibitor)
